GO term: protein transmembrane transport
Species: Arabidopsis thaliana
Database: Gene Ontology annotations
Description: The process in which a protein is transported across a membrane.
Identifier: GO:0071806
Synonyms: protein membrane transport
Parent terms: is a protein transport; is a transmembrane transport
Child terms with annotated genes: protein transport by the Tat complex (4); protein import into chloroplast stroma (43); intracellular protein transmembrane transport (65)
Aspect: biological process
Evidence codes: IDA direct assay; IEA electronic annotation; IMP mutant phenotype

Genes annotated directly (2):
- AT1G26090 (P-loop containing nucleoside triphosphate hydrolases superfamily protein): involved in, IDA PMID:37100288
- AT4G38490 (uncharacterized protein): acts upstream of or within, IMP PMID:26406904

Genes annotated directly: involved in, IEA (19):
- AGY1 (Albino or Glassy Yellow 1)
- AT1G18320 (Mitochondrial import inner membrane translocase subunit Tim17/Tim22/Tim23 family protein)
- AT3G25120 (Mitochondrial import inner membrane translocase subunit Tim17/Tim22/Tim23 family protein)
- AT3G49560 (Mitochondrial import inner membrane translocase subunit Tim17/Tim22/Tim23 family protein)
- AT4G26670 (Mitochondrial import inner membrane translocase subunit Tim17/Tim22/Tim23 family protein)
- AT5G24650 (Mitochondrial import inner membrane translocase subunit Tim17/Tim22/Tim23 family protein)
- AT5G55510 (Mitochondrial import inner membrane translocase subunit Tim17/Tim22/Tim23 family protein)
- ATOEP16-4 (Mitochondrial import inner membrane translocase subunit Tim17/Tim22/Tim23 family protein)
- MEE67 (Mitochondrial import inner membrane translocase subunit Tim17/Tim22/Tim23 family protein)
- SECA2 (Preprotein translocase SecA family protein)
- SECE1 (secE/sec61-gamma protein transport protein)
- TOC33 (translocon at the outer envelope membrane of chloroplasts 33)
- TOC34 (translocon at the outer envelope membrane of chloroplasts 34)
- TOM20-1 (translocase outer membrane 20-1)
- TOM20-2 (translocase outer membrane 20-2)
- TOM20-3 (translocase of outer membrane 20 kDa subunit 3)
- TOM20-4 (translocase of outer membrane 20-4)
- TOM22-I (translocase of outer membrane 22-I)
- TOM22-V (translocase of outer membrane 22-V)

Further genes annotated to more specific terms (106):
- TIM23-1 (translocase of inner mitochondrial membrane 23)
- PAP9 (purple acid phosphatase 9)
- AT5G41685 (Mitochondrial outer membrane translocase complex, subunit Tom7)
- TIM17-3 (translocase inner membrane subunit 17-3)
- YMF16
- TOC120 (translocon outer complex protein 120)
- ABA3 (molybdenum cofactor sulfurase (LOS5) (ABA3))
- AT3G09700 (Chaperone DnaJ-domain superfamily protein)
- TIM17-2 (translocase inner membrane subunit 17-2)
- AT5G49500 (Signal recognition particle, SRP54 subunit protein)
- TIM23-2 (translocase inner membrane subunit 23-2)
- PEX12 (peroxin-12)
- PEX10 (peroxin 10)
- Toc90 (Avirulence induced gene (AIG1) family protein)
- emb2458 (FtsH extracellular protease family)
- AT1G04945 (HIT-type Zinc finger family protein)
- AT2G34250 (SecY protein transport family protein)
- TXR1 (Protein Transporter, Pam16)
- AT4G26190 (Haloacid dehalogenase-like hydrolase (HAD) superfamily protein)
- AT2G35795 (Chaperone DnaJ-domain superfamily protein)
- AT5G60460 (Preprotein translocase Sec, Sec61-beta subunit protein)
- TOC64-V (translocon at the outer membrane of chloroplasts 64-V)
- AT1G48900 (Signal recognition particle, SRP54 subunit protein)
- TOC75-III (translocon at the outer envelope membrane of chloroplasts 75-III)
- AT5G59500 (protein C-terminal S-isoprenylcysteine carboxyl O-methyltransferase)
- ZR3 (Zim17-type zinc finger protein)
- AR192 (Co-chaperone GrpE family protein)
- Tic20-II (putative conserved protein ycf60)
- TED3 (Pex2/Pex12 N-terminal domain-containing protein / zinc finger (C3HC4-type RING finger) family protein)
- AT5G01590 (histone-lysine N-methyltransferase ATXR3-like protein)
- PEX6 (peroxin 6)
- DAL1 (E3 Ubiquitin ligase family protein)
- emb1211 (MORN (Membrane Occupation and Recognition Nexus) repeat-containing protein)
- AT5G28750 (Bacterial sec-independent translocation protein mttA/Hcf106)
- SD3 (import inner membrane translocase subunit)
- FTSH11 (FTSH protease 11)
- TIC110 (translocon at the inner envelope membrane of chloroplasts 110)
- ycf2 (Ycf2)
- AT3G60540 (Preprotein translocase Sec, Sec61-beta subunit protein)
- TIM50 (Haloacid dehalogenase-like hydrolase (HAD) superfamily protein)
- AT1G78720 (SecY protein transport family protein)
- AT1G68730 (Zim17-type zinc finger protein)
- SCY2 (SecY protein transport family protein)
- PEX7 (peroxin 7)
- AT2G43640 (Signal recognition particle, SRP9/SRP14 subunit)
- PAP2
- FTSH12 (FTSH protease 12)
- TOM7-2 (translocase of outer membrane 7 kDa subunit 2)
- TIM44-2 (translocase inner membrane subunit 44-2)
- emb2737 (embryo defective 2737)
- MGE1 (Co-chaperone GrpE family protein)
- AT5G50460 (secE/sec61-gamma protein transport protein)
- AT5G27280 (Zim17-type zinc finger protein)
- TIC40 (hydroxyproline-rich glycoprotein family protein)
- PEX14 (peroxin 14)
- TIM23-3 (translocase inner membrane subunit 23-3)
- OEP16-1 (outer plastid envelope protein 16-1)
- ATHSRP54A (signal recognition particle 54 kDa subunit)
- TOC132 (multimeric translocon complex in the outer envelope membrane 132)
- AT5G61880 (Protein Transporter, Pam16)
- SEC61 BETA (Preprotein translocase Sec, Sec61-beta subunit protein)
- TOM40 (translocase of the outer mitochondrial membrane 40)
- MDH (malate dehydrogenase)
- ALB3 (63 kDa inner membrane family protein)
- AT5G22210 (aspartyl/glutamyl-tRNA (Asn/Gln) amidotransferase subunit B)
- ycf1
- AT5G03030 (Chaperone DnaJ-domain superfamily protein)
- CR88 (Chaperone protein htpG family protein)
- EMB3144 (AAA-type ATPase family protein)
- PEX1 (peroxisome 1)
- TIM44-1 (translocase inner membrane subunit 44-1)
- AT2G36540 (Haloacid dehalogenase-like hydrolase (HAD) superfamily protein)
- AT3G09860 (actin T1-like protein)
- APG2 (Sec-independent periplasmic protein translocase)
- XYLT (beta-1,2-xylosyltransferase)
- TOC75-IV (Outer membrane OMP85 family protein)
- TIC21 (translocon at inner membrane of chloroplasts 21)
- ftsh4 (FTSH protease 4)
- TOC75-I (translocon outer membrane complex 75-I)
- TIM17-1 (translocase inner membrane subunit 17-1)
- AT3G07910 (reactive oxygen species modulator-like protein)
- AT3G20920 (translocation protein-like protein)
- Tic20-I (translocon at the inner envelope membrane of chloroplasts 20)
- AT4G24920 (secE/sec61-gamma protein transport protein)
- EMB1923 (embryo defective 1923)
- CLPC1 (CLPC homologue 1)
- LON2 (lon protease 2)
- Tic20-IV (translocon at the inner envelope membrane of chloroplasts 20-IV)
- AT3G29760 (Haloacid dehalogenase-like hydrolase (HAD) superfamily protein)
- AT3G48570 (secE/sec61-gamma protein transport protein)
- FtsHi1 (FtsH extracellular protease family)
- CPFTSY (signal recognition particle receptor protein, chloroplast (FTSY))
- TOC159 (translocon at the outer envelope membrane of chloroplasts 159)
- AT4G15810 (P-loop containing nucleoside triphosphate hydrolases superfamily protein)
- HSP93-III (Clp ATPase)
- PEX4 (peroxin4)
- CAO (chloroplast signal recognition particle component (CAO))
- PEX13 (peroxin 13)
- PEX5 (peroxin 5)
- HCF106 (Bacterial sec-independent translocation protein mttA/Hcf106)
- SCY1 (SECY homolog 1)
- PSB29 (photosystem II reaction center PSB29 protein)
- AT1G50400 (Eukaryotic porin family protein)
- EMB2083 (AAA-type ATPase family protein)
- AT2G24020 (Putative BCR, YbaB family COG0718)
- Tic20-V (TIC 20-v-like protein)
